# HIPK1

Organism: Homo sapiens
Source: Harmonizome dataset Pathway Commons Protein-Protein Interactions
Set type: interacting protein
Association: protein-protein associations from low-throughput or high-throughput protein-protein interaction data
Measurement: association by data aggregation

homeodomain interacting protein kinase 1. The protein encoded by this gene belongs to the Ser/Thr family of protein kinases and HIPK subfamily. It phosphorylates homeodomain transcription factors and may also function as a co-repressor for homeodomain transcription factors. Alternative splicing results in four transcript variants encoding four distinct isoforms. [provided by RefSeq, Jul 2008] (NCBI Entrez Gene Database, 204851)

Genes (198):
A2M, AAK1, ABL2, ACOX3, ACTB, ACTN4, ACVR1, ACVR1B, ACVR2B, ADAM28, ADCK1, ADK, AFF4, AHRR, ALDOA, ALPK3, ANAPC5, ANAPC7, ANP32A, ANXA2, AP2A1, AP2B1, AP2M1, ARAF, ATAD3B,
ATF2, ATP13A2, ATP5F1A, ATP5F1B, ATP5F1C, AURKA, AURKB, AZI2, BMP2K, BMPR1A, BRAF, BRD3, BRD4, BTK, C2CD5, CAD, CAMK2B, CAMK2D, CAMK2G, CAMKK2, CCNH, CDK1, CDK12, CDK2, CDK5,
CDK7, CDK9, CLK1, COQ8A, CSK, CSNK1A1, CSNK1D, CSNK1E, CSNK1G3, CSNK2A1, CSNK2A2, CSNK2B, DAXX, DCK, DCTPP1, DDR1, DDX54, DOK1, DOK2, DYRK1A, EIF2AK1, EIF2AK4, EIF3J, EPHB1, EPHB2,
EPHB4, FER, FGFR1, FRYL, FYN, G3BP1, GAK, GAPVD1, GFPT1, GLUL, GRAMD1A, GSK3A, GSK3B, HAX1, HCK, HOXD4, HRNR, HSP90AB1, INPPL1, JAK1, JAK2, KIT, LIMK1, LIMK2, LSM14A,
LYN, MAP2K2, MAP3K11, MAP3K2, MAP3K3, MAP3K4, MAP4K2, MAP4K5, MAPK1, MAPK14, MAPK3, MAPK6, MAPK9, MARK2, MARK3, MARK4, MDM2, MELK, MLLT1, MNAT1, MTOR, NCK2, NEB, NEK11, NEK9,
NKX2-5, NLK, NQO2, NTRK1, PAGE4, PAK4, PARK7, PDE4A, PDHA1, PDPK1, PIP4K2C, PKM, PKMYT1, PKN1, PKN3, PLK4, PRKAA1, PRKAB1, PRKAB2, PRKCA, PRKCB, PRKCD, PRKCQ, PRKD2, PRKDC,
PRPF40A, PTK2, PTK2B, PTPN18, RASSF5, RIPK2, RPS6KA1, RPS6KA2, RPS6KA3, RUNX1, SACK1A, SEC16A, SHC1, SIAH1, SIK2, SIK3, SKIL, SLK, SNIP1, SPEG, SRC, SRRM2, SSB, STK16, SYK,
TANK, TAOK1, TAOK3, TBK1, TBKBP1, TEC, TESK2, TGFBR1, TMEM94, TMX1, TNFRSF14, TNIK, TNK1, TNK2, TP53, TTN, TUBA1B, TYK2, UBC, UBE2I, ULK3, WEE1, YES1

Link: http://www.ncbi.nlm.nih.gov/gene/204851
